Organism: Homo sapiens
Source: Enrichr library Virus-Host PPI P-HIPSTer 2020
Set type: human proteins that interact, or are predicted to interact, with a virus or viral protein
Resource: http://phipster.org/

Genes (20):
- ATM (ATM serine/threonine kinase)
- BRCA1 (BRCA1 DNA repair associated)
- CTNNB1 (catenin beta 1)
- ESR1 (estrogen receptor 1)
- GRB2 (growth factor receptor bound protein 2)
- ITGA4 (integrin subunit alpha 4)
- RB1 (RB transcriptional corepressor 1)
- SFN (stratifin)
- SRC (SRC proto-oncogene, non-receptor tyrosine kinase)
- STAT1 (signal transducer and activator of transcription 1)
- TERF1 (telomeric repeat binding factor 1)
- TERF2 (telomeric repeat binding factor 2)
- VCP (valosin containing protein)
- VHL (von Hippel-Lindau tumor suppressor)
- YWHAB (tyrosine 3-monooxygenase/tryptophan 5-monooxygenase activation protein beta)
- YWHAE (tyrosine 3-monooxygenase/tryptophan 5-monooxygenase activation protein epsilon)
- YWHAG (tyrosine 3-monooxygenase/tryptophan 5-monooxygenase activation protein gamma)
- YWHAH (tyrosine 3-monooxygenase/tryptophan 5-monooxygenase activation protein eta)
- YWHAQ (tyrosine 3-monooxygenase/tryptophan 5-monooxygenase activation protein theta)
- YWHAZ (tyrosine 3-monooxygenase/tryptophan 5-monooxygenase activation protein zeta)

Set: Human bocavirus 4 NI non structural protein NS2 (gene: NS2)
